Organism: Saccharomyces cerevisiae
Source: YeastEnrichr library Cellular Component AutoRIF
Set type: genes linked to the term through PubMed papers that mention both

Genes (201):
FAF1, MOT3, MSB2, BUB2, CDC73, ATG13, TAP42, OLE1, RSP5, ATG16, CAN1, REC8, TDH2, CKI1, BEM1, OPY2, STE24, FUN14, MKC7, SEC61, SEC62, RTF1, TPK1, LEO1, YPT6,
TDH1, NBA1, YVC1, PHO87, SSO2, AGA2, BRO1, SEC9, ATG5, TRR1, KAP123, PEX5, IST1, VPS21, FIR1, CTR9, ATG2, GUP1, TOR1, RIM20, PHO81, POR1, ROX1, SAM37, MPO1,
HSP30, OPI3, ATG18, UBI4, KIN2, TSC3, HXT3, PDR3, TOM70, SEC66, LAA1, FAB1, STB5, SLN1, TRK1, YPT53, ARP2, RHO5, TIR1, SEC72, OXA1, ALE1, RIM13, MDM12, POM152,
PHO84, AIM19, CDC31, SNQ2, ROD1, PEX3, AIM44, STE11, DNM1, KIN1, ATG21, ITR2, MUK1, SEC22, CDC24, RTG1, DAN1, HHT2, VPS27, SAC1, TAT2, SAT4, LCB1, ATG8, ACT1,
ERG11, HHT1, RTG3, HAA1, CMD1, AVO2, PDR18, MSN4, ENA1, CDC42, YPK2, VPS41, DJP1, TOM40, TOK1, RHO4, TIM21, MDM10, SPO7, VPS9, MCA1, SNX3, NIS1, LPP1, DID2,
SEY1, OM45, SCH9, STE2, NPR1, SNF1, SEC1, MNN4, VPS13, STE20, YPT52, PDR1, VPH1, RAD61, TRK2, INP1, MPS3, ITR1, NEM1, LDB19, ERG4, PMA1, VPS34, PDR5, RIM15,
RAD54, MSB3, LCB2, SEI1, HKR1, MDM34, MUP1, ACP1, SCEI, CSE1, RIM101, PKC1, TOM22, PBS2, SEC63, AQR1, HOG1, TDH3, MYO3, NDT80, ROG3, ATG9, SEC3, SSH4, NHA1,
PAH1, ADY2, ATG32, YCK3, KEX2, EAR1, CRM1, GPR1, SDA1, ICP55, IME2, CBK1, ERG27, SHO1, ERG9, YBT1, MSN2, GLN3, CDC16, ATG12, YPS1, SNF4, OSH2, YPT7, MEH1,
DPP1

Set: plasma membrane
